# GTF2I (general transcription factor IIi)

Organism: Homo sapiens
Source: ChIP-Atlas target genes
Method: ChIP-seq peaks within 1 kb of the transcription start site, averaged over public experiments; at most 1,000 genes are listed

Genes ranked by mean peak score (1000):
SH3TC2, USP35, KCTD21, NR6A1, ZNF335, ZDHHC24, ACTN3, ZCCHC14, RING1, SWSAP1, OSCAR, NDUFA3, VPS37D, MKNK2, DDIT3, PNPLA6, SLC12A4, GDF5, FXN, CYRIB, NDUFAF3, DALRD3, EML2, UBFD1, EARS2,
SGSM1, TJP3, PRRT3, SEMA4B, NLRX1, KXD1, ZDHHC12, L1TD1, ISOC2, SETD1A, PKD2L2, ARID3A, FZD1, SYMPK, CHST12, GPR137, BAD, MTCL2, ZSWIM4, CLK3, TCIRG1, PPP1R13L, COASY, GADD45B, FOXA3,
AHCY, SLC29A3, MEGF9, DLGAP4, DEPDC5, GRK6, WSCD2, ZNF668, SLC1A6, TLE5, KPTN, ZNF646, VPS37C, DRG2, GRPEL2, PDLIM7, HDAC1, RFX1, ARHGEF1, TTC38, ATE1, TSC1, TESC, ZBTB47, SRRD,
HPS4, SPOCD1, TECR, DNAJB1, TCTN3, ADAM19, UBE2Q1, MRPS5, GFI1B, GAS2L1, FZD2, CACTIN, PPIA, GALNT11, FAM167B, PPP1R7, PASK, B3GNT3, SLC15A3, DAGLA, HNRNPA2B1, CBX3, SLC6A20, ADAMTS14, SLC2A1,
PGPEP1, GAMT, KDM4A, TKT, CPPED1, PAK4, FBXO31, CSRNP1, SORBS1, EHBP1L1, NUCKS1, SLC35E2B, LDLRAP1, PRR29, EFR3A, NTAN1, PDE4A, RAB4B, SH3GLB2, TMEM80, DEAF1, ALG8, SNRNP25, POLR3K, EPS15,
FCHO1, ZWILCH, RPL4, PLAUR, SPHK2, RPL18, C16orf95, GAREM2, LMTK3, SRXN1, CDK9, NUDT8, KPNB1, VSTM2L, SUOX, CDC25B, BRAP, ACAD10, SYNJ2, SHFL, MYOCD, PLK5, RAB3IL1, MAPKAP1, ADAMTSL5,
SPACA9, AK8, CSF1, FHAD1, SAFB2, SAFB, PLIN3, NRROS, NEDD1, TRMT1, ATP8B3, PTPRA, MYO1B, FBN3, SPATA2, CDA, VAV1, CTDSP1, RAC1, BCL9L, ST6GALNAC6, YJU2B, HLCS, KCNK15, PDLIM1,
ARF1, LUC7L2, FMC1-LUC7L2, RHBDF1, ARHGAP40, TRAPPC3, MAP7D1, PHYH, LDLR, PLCD1, CBFA2T2, LGR6, DPM2, FAM220A, ELL, RGS19, OPRL1, BTBD8, RAP1GAP, RAB8A, CRB2, TAF6L, CYB5B, BTBD6, BRF1,
CDC42BPG, MAP4K2, HPD, SLC38A10, C11orf86, REX1BD, MBD4, IFT122, FBXL19, SLC39A10, NEK6, MYO18A, LOC102724265, AGPAT3, ZNF606, SLC60A2, WDR38, PAPPA, PSMD9, ZNF234, RHOH, ICAM1, ASAP3, CNN2, ZBED1,
TMEM9B, NINJ2, TKFC, DDB1, TBX6, H6PD, PDE8A, TIMM10, KIF16B, ADAMTS10, CAPN2, CCDC69, TEKTIP1, SHISA5, ZFAND4, GNA12, GRK3, DHRSX, GDPD3, TRPV4, TFB1M, TNNT2, STRBP, PHLDA2, SUSD3,
CEBPG, IRF2BP1, BIK, SMCO4, RIN3, SLC39A1, CREB3L4, PPEF1, TMEM120A, TUFM, SH2B1, CNTNAP1, CCR10, NAE1, TCF3, EFNB3, DYRK1A, ADA, PIANP, PKN1, RILPL1, PRKCD, HOXD4, KANK2, IQCE,
TMEM9, PEAR1, PNCK, ZNF207, SCN8A, MIDN, HLA-DPA1, GTF2H4, IL17RD, RELB, EFNA4, TADA1, RYR1, NDE1, RAB1A, MFAP2, PTGIS, HDAC11, CILP2, ARAP1, RASGEF1C, GTPBP3, ANO8, NMUR1, ANKRD54,
MAGI3, MATCAP2, TMC7, RAB39A, ANAPC11, ALYREF, WASF2, NFILZ, STXBP1, ABCD4, PRELID2, MARF1, PPP1R1A, ATG4D, ANLN, SLC43A1, REEP6, PCSK4, PLCXD1, TMEM200B, SEPTIN9, CAND2, RPL6, VPS35L, CAMK2G,
RASA4B, SYN1, COL16A1, KRTAP10-4, C10orf143, TIGD1, LOXL4, EIF4E2, KISS1R, SH2B2, TMEM35B, CCDC71, RPS29, SLC44A1, GGT1, CATSPERZ, CDAN1, ZNF579, RCCD1, FBLN2, TRIM59, FMC1, RPL32, PTPN11, TPST2,
FGFR1, TPM4, SF3A2, PLEKHJ1, SLC6A4, KLHL17, EFHD1, KHDRBS3, ACTA2, CRYBB1, ZNF839, CAMK1, METTL14, EPC2, ARPC1B, IL12RB1, IL3RA, ARHGEF3, SNX19, CCDC22, PRRG2, NOSIP, NUDT3, EXOC2, FAM110A,
CYP4V2, KCND1, WDR74, CNTRL, C5, RHBDL1, RAB11FIP1, CD83, PIGBOS1, PIGB, OGDHL, TADA3, ARPC4-TTLL3, ARPC4, PRMT1, KIF13A, SNIP1, NPY4R, SNPH, USHBP1, RASA4, MTFP1, POMGNT1, CLDN14, GLIS2,
ATG16L1, TPD52L1, RAD21L1, TSPO, DICER1, CROCC, VSTM4, POU2F2, ATP6V0E2, ARMC3, SLC7A10, TTYH3, CBX1, RABGGTA, SLC25A20, CARD11, GTF2H2C_2, IL40, NACC2, GATA1, UPF3A, PGAM5, THUMPD2, PNPLA4, SEPTIN7,
CD8A, SRPK1, ABCC5, C17orf58, POFUT1, PLAGL2, DNMT1, SLC25A39, GALNT10, MELTF, SIRPA, NES, CYB5R3, PACSIN3, NDUFA6, GTF2H2C, INVS, ERP44, FBLN1, RANBP3, TMEM229B, OGFOD1, LRRC25, KIAA1191, EFEMP2,
NEMF, ID1, JAML, SPAG1, SEC14L5, TMC6, PTPRU, SNUPN, DNAAF3, TCL1B, CYLD, HS1BP3, DOLPP1, VCL, TFE3, DPP3, MPRIP, STRADA, NWD1, LAMC3, CPA5, TTC28, DOCK6, CD209, CXXC5,
IQSEC3, PTP4A3, SMN2, SMN1, RTN2, INPP5B, CDC37, ANKRD9, ACTR3C, ABTB3, HSD17B14, RASGRP2, SMYD3, CNP, ANK1, NICOL1, BSPRY, DAGLB, ZFYVE19, DNAJC17, ARHGEF16, DNMT3B, TAGLN, BMI1, SEMA3F,
LGALS1, ZNF699, MIER1, SYT2, SREBF2, SH3BP2, ALDH1B1, KAT2B, SHISA6, XKR7, EMID1, SLC9D1, DCUN1D2, SYT5, PPP1R16B, CD276, CHUK, BTRC, NXPH3, HERC2, TMEM37, NYAP1, BTG2, ARL2, C1QTNF6,
CMIP, CPT1C, ADM5, ALDH18A1, TMPRSS6, DNAI4, UTP11, ACTL8, TIPE1, ARAF, GTF2H2, SCML1, CTF1, PXMP4, CNTFR, MELK, SIRT6, ANKRD24, VPS52, RPS18, ATOSA, SLC66A3, WNK2, HPS1, RRM2,
C3orf18, AARS2, ZUP1, ATP2C2, SERINC5, SLC22A15, CYP20A1, PC, S1PR5, DMPK, PEAK3, FAM174B, ARL5A, GET1, ACP5, CNN1, MTHFSD, MRTO4, GPN2, EMC1, PRR5, SLC25A17, DDX17, SUZ12, UQCR11,
SREBF1, PIK3CD, TMPRSS9, CARHSP1, FAM120B, TOGARAM2, AGRN, CRYL1, PHACTR4, PFKFB4, CASTOR2, GOT1, MAPRE1, SPDYE14, SPDYE10, PCGF6, STARD4, KRTAP10-7, ZNF214, NLRP14, NOC2L, ACIN1, SLC35E2A, EPB41L3, GIPR,
FRRS1L, ANAPC1, CLASRP, MAST3, ACOT12, INTS8, RALBP1, IGSF10, GTF3C2, AFG3L2, ADARB1, FURIN, KRTAP10-12, ANKRD13C, SCN1B, CIBAR1, GPRIN1, TNFAIP8, DCLK1, SERPINH1, HSF4, MMP17, SRPK2, ZNF687, BLVRB,
AHCTF1, MAP1LC3B, PFKFB3, EHD2, ORC5, GAL, LCN6, SSTR2, PPP2R1A, PFDN4, DEGS2, TPCN1, TUB, SLC7A1, MINK1, DGAT2, RARB, MFSD2B, RPSA2, PYGM, SEMA6B, RBM47, STEAP2, ATP5F1D, RGCC,
POLR2J3, OR2D3, SLC1A5, TMEM42, PPP2CB, SLC60A1, JDP2, ARFGEF2, GREB1, ARHGEF10L, MEGF8, PLEKHO2, SYCE2, FANCA, MATK, LAMA5, SSBP2, EVA1B, LARP1, HMGN1, PHYKPL, MRPL41, FUCA2, NDST3, SETX,
AKT2, INF2, AXL, MED7, DRC10, GPAM, OR2AT4, IL33R, B4GALT4, CPNE7, PLOD1, PHF19, TP53RK, TM9SF4, SELPLG, LPP, POLR2D, TXN, SNX8, ELFN2, CCZ1, STARD3NL, UBXN8, DPP4, ADCY3,
MRPL54, TMEM240, NDUFB4, PPIL4, RALY, ZSCAN25, SERPINB1, DNAJC14, MGAT1, FAM193B, SYNRG, TRIM56, FGF8, KATNIP, GTF3C1, KIF12, KIAA1755, ELOVL1, PSMB4, DRAM1, SLC22A7, PIGW, MYO19, HEMK1, OPA3,
APBA3, TLE2, RARG, SIAH2, F2R, TTC31, MRPS15, CCDC142, STS, TZMP1, PLCXD2, RAC2, CACNB3, CASC3, ARHGAP45, LOC388282, WNT4, KREMEN1, SSC5D, ADAR, KRTAP10-11, COX10, WIPF3, SLC25A25, NAIF1,
TRAPPC4, RPS25, MIIP, BBC3, ZBTB38, GSE1, MPC1, CLCC1, PLEKHG2, SOCS1, HAUS7, CCDC102A, RHEX, ABHD3, B4GALNT3, SYT3, IPO9, KRTAP10-6, ASTN2, FBXW8, PSMD5, ARRDC2, LDHD, MARCHF6, TRAF6,
RAG1, MFNG, PSMG2, CEP76, SNRNP48, PTK2, TMEM151A, PLA2R1, FCGRT, TMEM61, ZFYVE16, SPC24, SH2D5, TYROBP, PLIN5, PPM1F, GABARAP, CAP1, CYP2W1, TMPRSS2, RPL27A, LUC7L3, ZNF536, SIRT1, PHACTR3,
APC2, ANAPC15, FSTL5, TCEA2, BCAS1, BAX, ABCA7, TCERG1L, ITGB3BP, EFCAB7, CFAP107, SLC2A13, SLC25A29, METTL27, CCZ1B, RPN2, POLR2J2, AKT3, FGF22, BCL7B, PTCD2, MRPS27, AFAP1L2, PDE2A, TUBA1C,
SLC25A42, BPIFB3, ZNF135, HSD17B1, ASPNAT, ANKLE2, RITA1, DDX54, COQ7, LAMTOR1, GPX4, CABCOCO1, ALKBH2, GATA2, CLEC4G, GATA4, WIPF2, TMCC3, SCNN1B, RPL13A, IQGAP2, ZBTB40, CCNI2, SULT4A1, NUP210,
LOC390877, GTF2F1, MGAT3, PLCB1, SPRED2, CLTB, ISYNA1, FSIP1, HMCN2, SLC4A1, RPL36, HDHD5, TRAF1, PSMG3, TRIM26, SDC4, TPPP, BTF3L4, SMU1, KCNS1, ARHGEF5, DHRS13, HTR6, ZNF142, BCS1L,
NDUFB3, HYCC2, NATD1, SLF2, DDX23, NCMAP, NUAK2, CDH5, ADAMTS9, NOD2, OTUD1, DPPA2, SGTA, SDR42E2, NPHP3, N4BP3, RFC2, RAB11FIP2, PDRG1, SECTM1, TMEM161A, CAPN12, TOR1AIP2, POLM, MSMO1,
KCTD14, TOMM22, OPCML, AMN, DFFA, PTPDC1, TRIOBP, MYADM, TMEM82, CLN6, KRTAP10-1, JRK, TRA2A, VIPR1, RRM1, EIF4G2, LITAF, NKD1, SLX9, PHOSPHO1, EPOP, HIRIP3, CRYBA2, PNPLA5, ARHGEF35,
UBE2D3, NIPSNAP1, MRPS17, TIMCC, ACOX3, NOB1, SLC13A3, RHPN2, MARS1, B4GALT5, CHODL, SEPTIN5, RPS14, TWF2, PEBP1, RPS7, GPR78, LIPF, CRX, LOC105376731, ZFAND2A, TAF6, LPIN1, CXorf58, CNPY4,
CMTM3, GIGYF1, RABEP1, GAGE2C, GAGE2B, GAGE2A, CYP4F11, EDN3, ZNF576, IRGQ, GFER, OAS2, BANF2, STRAP, PDCD6, IL2RB, DYNC2I2, CLYBL, AVPI1, RCAN3, TINAGL1, PLD3, GFPT2, C19orf47, ANKRD50,
PABPC1L2B, PEX5, SIPA1L3, SH3PXD2B, MMP28, NCLN, ACBD4, RABL3, PNKP, ICMT, GTF2E1, ECSIT, MRS2, KIFBP, FGFR2, ANPEP, KIAA0513, JAG2, NECTIN2, FHIP2B, ZNF320, VPS37B, RAD52, MEIS3, NPAS4
